Organism: Rattus norvegicus
Source: Rat Genome Database disease ontology annotations
Evidence codes: ISO sequence orthology; ISS sequence or structural similarity

Genes annotated directly (9):
- Bag3 (BAG cochaperone 3): ISO from ClinVar PMID:21361913
- Dync1h1 (dynein cytoplasmic 1 heavy chain 1): ISO from ClinVar PMID:25741868
- Dync2h1 (dynein cytoplasmic 2 heavy chain 1): ISO from CTD; ISO from OMIM; ISO from ClinVar PMID:16199547; 1 more
- Dync2i1 (dynein 2 intermediate chain 1): ISO from ClinVar PMID:23910462
- Dync2i2 (dynein 2 intermediate chain 2): ISO from ClinVar
- Ift80 (intraflagellar transport 80): ISS from MouseDO
- Kif24 (kinesin family member 24): ISO from ClinVar
- Nek1 (NIMA-related kinase 1): ISO from ClinVar PMID:25741868
- Scn1b (sodium voltage-gated channel beta subunit 1): ISO from ClinVar PMID:19442771

Disease: asphyxiating thoracic dystrophy 3
An asphyxiating thoracic dystrophy that has material basis in homozygous or compound heterozygous mutation in the DYNC2H1 gene on chromosome 11q22.
Identifier: DOID:0110087
Synonyms: ATD3; polydactyly with neonatal chondrodystrophy, type 1; polydactyly with neonatal chondrodystrophy, type 3; polydactyly with neonatal chondrodystrophy, type I; polydactyly with neonatal chondrodystrophy, type III; Saldino-Noonan syndrome
Parent terms: is a asphyxiating thoracic dystrophy; is a autosomal recessive disease
